Thin bony cortex
Homo sapiens, Human Phenotype Ontology gene annotations

Abnormal thinning of the cortical region of bones.

Identifier: HP:0002753
Synonyms: Thin cortices
Parent terms: is a Abnormal cortical bone morphology

Genes with this phenotype in their diseases (24):
- ADAMTS10 (ADAM metallopeptidase with thrombospondin type 1 motif 10): Weill-Marchesani syndrome 1 (OMIM:277600)
- AKT1 (AKT serine/threonine kinase 1): Proteus syndrome (OMIM:176920)
- ANKH (ANKH inorganic pyrophosphate transport regulator): craniometaphyseal dysplasia, autosomal dominant (OMIM:123000, 1/1)
- CCDC134 (coiled-coil domain containing 134): osteogenesis imperfecta, type XXII (OMIM:619795, 1/1)
- CLCN5 (Cl-/H+ antiporter 5): X-linked recessive hypophosphatemic rickets (OMIM:300554); Dent disease type 1 (OMIM:300009)
- CYP27B1 (cytochrome P450 family 27 subfamily B member 1): Hypocalcemic vitamin D-dependent rickets (ORPHA:289157, very frequent); vitamin D-dependent rickets, type 1A (OMIM:264700)
- CYP2R1 (cytochrome P450 family 2 subfamily R member 1): Hypocalcemic vitamin D-dependent rickets (ORPHA:289157, very frequent); vitamin D hydroxylation-deficient rickets, type 1B (OMIM:600081)
- FARSB (phenylalanyl-tRNA synthetase subunit beta): Rajab interstitial lung disease with brain calcifications 1 (OMIM:613658, 7/7)
- FBN1 (fibrillin 1): Weill-Marchesani syndrome 2, dominant (OMIM:608328)
- GLB1 (galactosidase beta 1): GM1 gangliosidosis type 2 (OMIM:230600, 1/1)
- MMP2 (matrix metallopeptidase 2): multicentric osteolysis, nodulosis, and arthropathy (OMIM:259600, 1/1)
- PIGA (phosphatidylinositol glycan anchor biosynthesis class A): multiple congenital anomalies-hypotonia-seizures syndrome 2 (OMIM:300868, 1/1)
- PRKG2 (protein kinase cGMP-dependent 2): spondylometaphyseal dysplasia, pagnamenta type (OMIM:619638, 1/3)
- PTH1R (parathyroid hormone 1 receptor): Metaphyseal chondrodysplasia, Jansen type (ORPHA:33067, frequent); Eiken syndrome (ORPHA:79106, frequent)
- SERPINH1 (serpin family H member 1): osteogenesis imperfecta type 10 (OMIM:613848, 1/1)
- SFRP4 (secreted frizzled related protein 4): Pyle disease (OMIM:265900, 4/4)
- SLC34A3 (solute carrier family 34 member 3): hereditary hypophosphatemic rickets with hypercalciuria (OMIM:241530)
- SMS (spermine synthase): intellectual developmental disorder, X-linked, syndromic, Snyder-Robinson type (OMIM:309583, 2/2)
- TENT5A (terminal nucleotidyltransferase 5A): osteogenesis imperfecta, type 18 (OMIM:617952)
- TMEM38B (transmembrane protein 38B): osteogenesis imperfecta type 14 (OMIM:615066, 3/3)
- TMEM53 (transmembrane protein 53): craniotubular dysplasia, Ikegawa type (OMIM:619727, 4/5)
- TNFRSF11A (TNF receptor superfamily member 11a): familial expansile osteolysis (OMIM:174810)
- VDR (vitamin D receptor): vitamin D-dependent rickets, type 2A (OMIM:277440)
- XYLT2 (xylosyltransferase 2): spondylo-ocular syndrome (OMIM:605822, 1/2)
